serine/threonine protein kinase complex
Aspergillus nidulans FGSC A4, Gene Ontology annotations

A protein complex which is capable of protein serine/threonine kinase activity.

Identifier: GO:1902554
Parent terms: is a protein kinase complex
Child terms with annotated genes: cyclin-dependent protein kinase holoenzyme complex (30); cAMP-dependent protein kinase complex (3); protein kinase CK2 complex (3); Dbf4-dependent protein kinase complex (2); carboxy-terminal domain protein kinase complex (14); Atg1/ULK1 kinase complex (6); Gin4 complex (1)
Aspect: cellular component
Evidence codes: IEA electronic annotation

Genes annotated directly (2):
- ANIA_05529 (serine/threonine protein kinase CBK1): part of, IEA
- ANIA_06288 (protein mobA): part of, IEA

Further genes annotated to more specific terms (45):
- ANIA_00138 (TFIIH/NER complex subunit TFB4)
- ANIA_00453 (protein pclA)
- ANIA_01096 (protein clgA)
- ANIA_01272 (casein kinase II subunit beta family protein)
- ANIA_01485 (casein kinase II)
- ANIA_01668 (TFIIH/NER complex subunit TFB3)
- ANIA_01779 (protein serine/threonine kinase activating protein nimO)
- ANIA_01867 (cyclin-dependent serine/threonine-protein kinase phoB)
- ANIA_02137 (cyclin family protein)
- ANIA_02211 (TFIIH complex kinase subunit CCL1)
- ANIA_02280 (autophagy-related protein 101)
- ANIA_03450 (serine/threonine protein kinase CDC7)
- ANIA_03755 (putative cyclin-dependent protein kinase complex component)
- ANIA_03795 (G1/S-specific cyclin)
- ANIA_04283 (TFIIH/NER complex subunit SSL1)
- ANIA_04717 (cAMP-dependent protein kinase catalytic subunit pkaB)
- ANIA_04832 (multidomain presynaptic cytomatrix related protein)
- ANIA_04981 (protein pchA)
- ANIA_04984 (putative cyclin-like protein (Clg1))
- ANIA_05569 (TFIIH/NER complex subunit TFB1)
- ANIA_06044 (cyclin-dependent serine/threonine protein kinase npkA)
- ANIA_06312 (CTD kinase subunit gamma)
- ANIA_07015 (TFIIH/NER complex subunit TFB2)
- ANIA_08190 (protein stk47)
- ANIA_08201 (TFIIH/NER complex ATPase/helicase subunit SSL2)
- ANIA_08261 (cyclin-dependent serine/threonine-protein kinase phoA)
- ANIA_09091 (general transcription factor IIH subunit TFB6 family)
- ANIA_09424 (cyclin-dependent protein kinase regulatory subunit CKS1)
- ANIA_09436 (TFIIH/NER complex ATP-dependent 5'-3' DNA helicase subunit RAD3)
- ANIA_10546 (casein kinase II subunit beta)
- ANIA_10640 (putative cyclin)
- ANIA_10741 (putative cyclin-dependent protein kinase complex component)
- atg1 (serine/threonine protein kinase ATG1)
- atg11 (autophagy protein ATG11)
- atg13
- atg17
- kin28 (TFIIH complex serine/threonine-protein kinase subunit KIN28)
- nap1 (histone chaperone NAP1)
- nimE (B-type cyclin nimE)
- nimX (cyclin-dependent serine/threonine-protein kinase nimX)
- phoB (protein pho80)
- pkaA
- pkaR
- ptkA
- ssn3 (cyclin-dependent serine/threonine protein kinase SSN3)
